Organism: Mus musculus
Source: MSigDB 2026.2.Mm, Mammalian Phenotype Ontology

Members (11):
Afp, Pate4, Esr1, Wfs1, Tgm4, Six6, Ggt1, Dcaf8, Olfm1, Semg1, Oprm1

Gene set: MP_ABNORMAL_COPULATORY_PLUG_DEPOSITION
anomaly in the deposition of a plug of sperm or other gelatinous material into the opening of the vulva by a male at the termination of copulation; probably acts to prevent subsequent matings by other males
Exact source: MP:0030982
